# non-syndromic X-linked intellectual disability

Organism: Caenorhabditis elegans
Source: Alliance of Genome Resources disease annotations
Evidence codes: IEA electronic annotation; IMP mutant phenotype

A non-syndromic intellectual disability characterized by a X-linked inheritance pattern.

Associated genes (12):
- acs-17 (long-chain-fatty-acid--CoA ligase): implicated via orthology, IEA based on Acsl (Dme)
- acs-4 (long-chain-fatty-acid--CoA ligase): implicated via orthology, IEA based on Acsl (Dme)
- alr-1 (Homeobox ARX homolog alr-1): implicated, IMP PMID:15790968
- bris-1 (SEC7 domain-containing protein): implicated via orthology, IEA based on Iqsec2 (Mmu)
- cpf-2 (RRM domain-containing protein): implicated via orthology, IEA based on CSTF2 (Hsa)
- dlg-1 (Disks large homolog 1): implicated via orthology, IEA based on Dlg3 (Mmu)
- exc-5 (DH domain-containing protein): implicated via orthology, IEA based on FGD1 (Hsa)
- gdi-1 (Rab GDP dissociation inhibitor): implicated via orthology, IEA based on GDI1 (Hsa), Gdi1 (Mmu)
- let-756 (Protein let-756): implicated via orthology, IEA based on FGF13 (Hsa)
- R74.7 (Putative tRNA (cytidine(32)/guanosine(34)-2'-O)-methyltransferase): implicated via orthology, IEA based on TRM7 (Sce)
- spk-1 (Serine/threonine-protein kinase spk-1): implicated via orthology, IEA based on SRPK3 (Hsa)
- Y92H12A.5 (tRNA (32-2'-O)-methyltransferase regulator THADA): implicated via orthology, IEA based on TRM732 (Sce)

Further genes annotated to more specific terms (12):
sph-1, snn-1, T24B8.7, pak-1, ogt-1, eel-1, rab-39, frm-8, tsp-17, klp-19, rskn-1, Y66D12A.8

Identifier: DOID:0050776
Synonyms: X-linked non-specific mental retardation
Parent terms: is a non-syndromic intellectual disability; is a X-Linked Intellectual Developmental Disorders
Child terms with annotated genes: non-syndromic X-linked intellectual disability 106 (1); non-syndromic X-linked intellectual disability 104 (1); non-syndromic X-linked intellectual disability 19 (1); non-syndromic X-linked intellectual disability 58 (1); non-syndromic X-linked intellectual disability 99 (1); non-syndromic X-linked intellectual disability 50 (2); non-syndromic X-linked intellectual disability 9 (1); non-syndromic X-linked intellectual disability 96 (1); non-syndromic X-linked intellectual disability 1 (2); non-syndromic X-linked intellectual disability 100 (1); non-syndromic X-linked intellectual disability 90 (1); non-syndromic X-linked intellectual disability 63 (2); non-syndromic X-linked intellectual disability 30 (1); non-syndromic X-linked intellectual disability 107 (1); non-syndromic X-linked intellectual disability 41 (1); non-syndromic X-linked intellectual disability 72 (1)
